hemophilia
Rattus norvegicus, Rat Genome Database disease ontology annotations

A blood coagulation disease characterized by spontaneous hemorrhage or prolonged bleeding.

Identifier: DOID:0061030
Parent terms: is a blood coagulation disease
Child terms with annotated genes: autosomal hemophilia A (5); factor VIII deficiency (25); hemophilia B (3); von Willebrand's disease (10); factor XI deficiency (1)
Evidence codes: ISO sequence orthology

Genes annotated directly (2):
- Zap70 (zeta chain of T cell receptor associated protein kinase 70): ISO from ClinVar PMID:26783323
- F7 (coagulation factor VII): ISO from ClinVar PMID:25741868

Further genes annotated to more specific terms (33):
Mthfr, Fcgr2a, Acvrl1, Vwf, RT1-Ba, Gp1ba, Hmox1, Cfb, Il10, F8m1Ycb, Cd40lg, Ifng, Cdh15, F8, Vwf<em1Mcwi>, Tfpi, Mcfd2, Tubb1, Itga2, F3, F8<em1Mcwi>, Lman1, F2, Tgfb1, C5,
F11, Plat, F8em1Sage, Itga2b, C3, Pwwp3b, F9, Cfp
